Structure: Dpppaa
Species: Caenorhabditis elegans
Database: WormBase anatomy annotations
Description: Embryonic cell of pedigree Dpppaa.
Identifier: WBbt:0005858
Parent terms: is a body wall muscle cell from D lineage; is a embryonic cell; is a DMR muscle

Genes expressed here (3):
- fkh-2 (Forkhead box protein fkh-2): WBPaper00004461
- hlh-1 (Myoblast determination protein 1 homolog): WBPaper00002044
- pha-1 (F-box domain-containing protein;FTH domain-containing protein): WBPaper00002047
